# La Crosse virus full_polyprotein 1..1441 (gene: M)

Organism: Homo sapiens
Source: Enrichr library Virus-Host PPI P-HIPSTer 2020
Set type: human proteins that interact, or are predicted to interact, with a virus or viral protein
Resource: http://phipster.org/

Genes (9):
- YWHAQ (tyrosine 3-monooxygenase/tryptophan 5-monooxygenase activation protein theta)
- YWHAE (tyrosine 3-monooxygenase/tryptophan 5-monooxygenase activation protein epsilon)
- GRB2 (growth factor receptor bound protein 2)
- BRCA1 (BRCA1 DNA repair associated)
- YWHAG (tyrosine 3-monooxygenase/tryptophan 5-monooxygenase activation protein gamma)
- YWHAB (tyrosine 3-monooxygenase/tryptophan 5-monooxygenase activation protein beta)
- RBL1 (RB transcriptional corepressor like 1)
- YWHAZ (tyrosine 3-monooxygenase/tryptophan 5-monooxygenase activation protein zeta)
- YWHAH (tyrosine 3-monooxygenase/tryptophan 5-monooxygenase activation protein eta)
